Gene set: positive regulation of actin filament depolymerization
Species: Homo sapiens
Database: Harmonizome dataset GO Biological Process Annotations 2025
Description: Any process that activates or increases the frequency, rate or extent of actin depolymerization. (Gene Ontology, GO_0030836)
Link: http://amigo.geneontology.org/amigo/term/GO:0030836
Set type: biological process
Association: gene-biological process associations from curated gene annotations
Measurement: association by literature curation

Genes (11):
- ACTN2 (actinin alpha 2)
- CARMIL1 (capping protein regulator and myosin 1 linker 1)
- CARMIL2 (capping protein regulator and myosin 1 linker 2)
- CFL2 (cofilin 2)
- CRACD (capping protein inhibiting regulator of actin dynamics)
- F2RL1 (F2R like trypsin receptor 1)
- PDXP (pyridoxal phosphatase)
- PLEK (pleckstrin)
- SEMA5A (semaphorin 5A)
- VIL1 (villin 1)
- WASHC2C (WASH complex subunit 2C)
